GO term: DNA binding
Species: Candidozyma auris
Database: Gene Ontology annotations
Description: Any molecular function by which a gene product interacts selectively and non-covalently with DNA (deoxyribonucleic acid).
Identifier: GO:0003677
Parent terms: is a nucleic acid binding
Child terms with annotated genes: DNA secondary structure binding (4); damaged DNA binding (18); double-stranded DNA binding (32); single-stranded DNA binding (22); chromatin DNA binding (2); sequence-specific DNA binding (66); G-quadruplex DNA binding (2); flap-structured DNA binding (3)
Aspect: molecular function
Evidence codes: IDA direct assay; IEA electronic annotation

Genes annotated directly (3):
- B9J08_005038: contributes to, IEA
- RPN4 (stress-regulated transcription factor): enables, IDA PMID:38014938
- B9J08_003425: enables, IEA | contributes to, IEA

Genes annotated directly: enables, IEA (344):
B9J08_000045 B9J08_000079 B9J08_000087 B9J08_000192 B9J08_000215 B9J08_000234 B9J08_000388 B9J08_000442 B9J08_000499 B9J08_000710 B9J08_000772 B9J08_000825 B9J08_000880 B9J08_000904 B9J08_000907 B9J08_000916 B9J08_000927 B9J08_000939 B9J08_001105 B9J08_001107 B9J08_001121 B9J08_001130 B9J08_001209 B9J08_001236 B9J08_001258
B9J08_001260 B9J08_001263 B9J08_001283 B9J08_001337 B9J08_001343 B9J08_001354 B9J08_001355 B9J08_001400 B9J08_001524 B9J08_001539 B9J08_001557 B9J08_001594 B9J08_001620 B9J08_001644 B9J08_001667 B9J08_001678 B9J08_001681 B9J08_001693 B9J08_001720 B9J08_001825 B9J08_001858 B9J08_001920 B9J08_001946 B9J08_001960 B9J08_001972
B9J08_002051 B9J08_002072 B9J08_002073 B9J08_002169 B9J08_002195 B9J08_002210 B9J08_002217 B9J08_002326 B9J08_002344 B9J08_002424 B9J08_002448 B9J08_002521 B9J08_002569 B9J08_002571 B9J08_002674 B9J08_002684 B9J08_002710 B9J08_002724 B9J08_002794 B9J08_002837 B9J08_002845 B9J08_002881 B9J08_002890 B9J08_002891 B9J08_002912
B9J08_002929 B9J08_002930 B9J08_002970 B9J08_003013 B9J08_003042 B9J08_003155 B9J08_003156 B9J08_003179 B9J08_003242 B9J08_003269 B9J08_003278 B9J08_003287 B9J08_003338 B9J08_003368 B9J08_003369 B9J08_003421 B9J08_003454 B9J08_003467 B9J08_003479 B9J08_003645 B9J08_003664 B9J08_003740 B9J08_003761 B9J08_003780 B9J08_003798
B9J08_003892 B9J08_003940 B9J08_003987 B9J08_003990 B9J08_003992 B9J08_003996 B9J08_004044 B9J08_004073 B9J08_004169 B9J08_004222 B9J08_004253 B9J08_004265 B9J08_004301 B9J08_004303 B9J08_004334 B9J08_004463 B9J08_004576 B9J08_004596 B9J08_004624 B9J08_004661 B9J08_004679 B9J08_004714 B9J08_004754 B9J08_004861 B9J08_004870
B9J08_005010 B9J08_005053 B9J08_005110 B9J08_005144 B9J08_005145 B9J08_005155 B9J08_005241 B9J08_005242 B9J08_005258 B9J08_005347 B9J08_005354 B9J08_005391 B9J08_005418 B9J08_005436 B9J08_005438 B9J08_005476 B9J08_005487 B9J08_005515 B9J08_005542 CJI97_000051 CJI97_000084 CJI97_000092 CJI97_000157 CJI97_000171 CJI97_000194
CJI97_000235 CJI97_000256 CJI97_000364 CJI97_000378 CJI97_000388 CJI97_000442 CJI97_000447 CJI97_000467 CJI97_000488 CJI97_000500 CJI97_000705 CJI97_000707 CJI97_000711 CJI97_000751 CJI97_000773 CJI97_000821 CJI97_000837 CJI97_000843 CJI97_000873 CJI97_000880 CJI97_000905 CJI97_000920 CJI97_000922 CJI97_000925 CJI97_000945
CJI97_000957 CJI97_000980 CJI97_001065 CJI97_001103 CJI97_001109 CJI97_001204 CJI97_001250 CJI97_001261 CJI97_001267 CJI97_001292 CJI97_001323 CJI97_001350 CJI97_001370 CJI97_001397 CJI97_001414 CJI97_001457 CJI97_001472 CJI97_001499 CJI97_001501 CJI97_001530 CJI97_001565 CJI97_001572 CJI97_001585 CJI97_001612 CJI97_001666
CJI97_001690 CJI97_001770 CJI97_001867 CJI97_001869 CJI97_001887 CJI97_001910 CJI97_001968 CJI97_001992 CJI97_002066 CJI97_002113 CJI97_002115 CJI97_002145 CJI97_002157 CJI97_002176 CJI97_002242 CJI97_002263 CJI97_002264 CJI97_002329 CJI97_002343 CJI97_002355 CJI97_002381 CJI97_002474 CJI97_002486 CJI97_002519 CJI97_002559
CJI97_002581 CJI97_002619 CJI97_002649 CJI97_002727 CJI97_002736 CJI97_002739 CJI97_002763 CJI97_002842 CJI97_002848 CJI97_002887 CJI97_002889 CJI97_002892 CJI97_002901 CJI97_002946 CJI97_002947 CJI97_002986 CJI97_003003 CJI97_003004 CJI97_003031 CJI97_003041 CJI97_003055 CJI97_003071 CJI97_003084 CJI97_003114 CJI97_003130
CJI97_003227 CJI97_003228 CJI97_003251 CJI97_003269 CJI97_003277 CJI97_003317 CJI97_003344 CJI97_003347 CJI97_003353 CJI97_003362 CJI97_003443 CJI97_003444 CJI97_003496 CJI97_003503 CJI97_003524 CJI97_003528 CJI97_003534 CJI97_003541 CJI97_003553 CJI97_003608 CJI97_003720 CJI97_003739 CJI97_003751 CJI97_003786 CJI97_003794
CJI97_003814 CJI97_003833 CJI97_003852 CJI97_003870 CJI97_003875 CJI97_003963 CJI97_004027 CJI97_004031 CJI97_004033 CJI97_004036 CJI97_004038 CJI97_004082 CJI97_004086 CJI97_004141 CJI97_004279 CJI97_004287 CJI97_004316 CJI97_004328 CJI97_004331 CJI97_004363 CJI97_004365 CJI97_004397 CJI97_004416 CJI97_004521 CJI97_004577
CJI97_004582 CJI97_004591 CJI97_004601 CJI97_004632 CJI97_004633 CJI97_004652 CJI97_004698 CJI97_004737 CJI97_004773 CJI97_004791 CJI97_004828 CJI97_004833 CJI97_004856 CJI97_004876 CJI97_005038 CJI97_005149 CJI97_005194 CJI97_005228 CJI97_005229 CJI97_005239 CJI97_005272 CJI97_005284 CJI97_005323 CJI97_005324 CJI97_005382
CJI97_005437 CJI97_005459 CJI97_005471 CJI97_005474 CJI97_005519 CJI97_005521 CJI97_005559 CJI97_005566 CJI97_005570 CJI97_005597 CJI97_005719 EFG1 MRR1 MRR1b MRR1c RAD18 SWI1 TAC1a TAC1b

Further genes annotated to more specific terms (94):
CJI97_005071, B9J08_002422, CJI97_005427, CJI97_004364, B9J08_005341, B9J08_001717, CJI97_004661, B9J08_002529, B9J08_003488, B9J08_005119, B9J08_005042, CJI97_001498, CJI97_005394, CJI97_000068, CJI97_005338, CJI97_002019, CJI97_001486, B9J08_003579, CJI97_002378, B9J08_001305, B9J08_005256, CJI97_003355, CJI97_001336, RAD52, CJI97_001305,
B9J08_002675, CJI97_002221, B9J08_000762, CJI97_000662, B9J08_002875, B9J08_003457, CJI97_003304, B9J08_005123, CJI97_001587, B9J08_005496, CJI97_003619, B9J08_004853, CJI97_000099, B9J08_002030, B9J08_001141, CJI97_004657, CJI97_004596, B9J08_000341, B9J08_004806, B9J08_004302, CJI97_001012, B9J08_004310, CJI97_002932, B9J08_001300, CJI97_002937,
CJI97_000341, B9J08_002415, CJI97_005283, B9J08_002647, B9J08_004432, CJI97_004334, B9J08_003546, B9J08_005357, B9J08_000862, CJI97_005174, CJI97_003652, B9J08_000967, CJI97_003147, CJI97_002456, B9J08_000062, CJI97_002487, B9J08_000628, B9J08_004425, CJI97_004372, CJI97_002074, CJI97_005578, B9J08_000133, B9J08_001120, B9J08_002752, CJI97_004488,
B9J08_004355, CJI97_004783, B9J08_004568, CJI97_002069, CJI97_004630, B9J08_004726, CJI97_002916, B9J08_000094, CJI97_004884, CJI97_004628, CJI97_005440, CJI97_004418, CJI97_005001, CJI97_000986, B9J08_005310, CJI97_003531, CJI97_004015, B9J08_005483, B9J08_000639
